Organism: Homo sapiens
Source: Enrichr library lncHUB lncRNA Co-Expression
Set type: genes whose expression correlates most with the named gene across public RNA-seq samples
Resource: https://amp.pharm.mssm.edu/lnchub/

Genes (100):
ACP7, ALOX12B, ALOXE3, ASPRV1, BPIFC, CDSN, CERS3, CNFN, CRCT1, CSTA, CYSRT1, DEFB103A, DEFB103B, DMKN, DSC1, DSC2, DSG1, EPGN, FAM25A, FAM25C, FAM25G, GJB2, GJB5, GJB6, GLTP,
GSDMA, IFFO2, IL36G, IL36RN, IL38, IVL, KCNK7, KLC3, KLK10, KLK8, KLK9, KPLCE, KPRP, KRT14, KRT16, KRT3, KRT37, KRT6B, KRT6C, KRT73, KRT74, KRT75, KRTDAP, LCE1A, LCE1F,
LCE2A, LCE2B, LCE2C, LCE2D, LCE3A, LCE3B, LCE3C, LCE3D, LCE3E, LCE6A, LGALS7, LGALS7B, LIPN, LY6G6C, LYPD5, NEU2, NIPAL4, NKPD1, PGLYRP3, PGLYRP4, PI3, PLA2G4E, PNPLA1, PSORS1C1, RDH12,
RNASE7, RNF222, S100A12, SACK1C, SACK1G, SBSN, SDR9C7, SFN, SLC10A6, SPINK7, SPRR1A, SPRR1B, SPRR2A, SPRR2B, SPRR2D, SPRR2E, SPRR2G, SPRR5, SULT2B1, TGM1, THEM5, TMEM40, TRPV3, TUBA4A, WFDC12

Gene set: LINC01527
